# abnormal cartilage morphology

Organism: Mus musculus
Source: Mouse Genome Informatics, Mammalian Phenotype annotations of single-gene genotypes
Further genes annotated only to more specific terms: 306

any structural anomaly of the nonvascular, resilient, flexible connective tissue found primarily in joints, walls of the thorax, and tubular structures, but which also comprises most of the skeleton in early fetal life

Genes whose perturbation gives this phenotype (47):
- cby (chubby): cby/cby PMID:3571949
- Tacc3 (transforming, acidic coiled-coil containing protein 3): Tacc3<tm1Tno>/Tacc3<tm1Tno> PMID:17359303
- Chst11 (carbohydrate sulfotransferase 11): Chst11<Gt(PT-1)1Wran>/Chst11<Gt(PT-1)1Wran> PMID:16079159
- Atp7a (ATPase, copper transporting, alpha polypeptide): Atp7a<Mo-blo>/Y PMID:8895222
- Far (first arch): Far/Far PMID:7440954
- Flvcr1 (feline leukemia virus subgroup C cellular receptor 1): Flvcr1<tm1Etol>/Flvcr1<tm1Etol> PMID:23187127
- Gdf5 (growth differentiation factor 5): Gdf5<Rgsc451>/Gdf5<+> PMID:17656374
- Otx1 (orthodenticle homeobox 1): Otx1<tm1Sia>/Otx1<tm1Sia> PMID:9077465
- Ank (progressive ankylosis): Ank<ank>/Ank<ank> PMID:10894769
- Rpl10a (ribosomal protein L10A): Rpl10a<em2Mbar>/Rpl10a<em2Mbar> PMID:36123354
- Prrx1 (paired related homeobox 1): Prrx1<tm1Tex>/Prrx1<tm1Tex> PMID:7758948
- Galns (galactosamine (N-acetyl)-6-sulfatase): Galns<tm2(GALNS)Toma>/Galns<tm2(GALNS)Toma> PMID:16219627
- Col10a1 (collagen, type X, alpha 1): Col10a1<tm1Ksec>/Col10a1<tm1Ksec> PMID:9015315
- Mmp14 (matrix metallopeptidase 14 (membrane-inserted)): Mmp14<tm1Hbh>/Mmp14<tm1Hbh> PMID:10520996
- Tnfsf11 (tumor necrosis factor (ligand) superfamily, member 11): Tnfsf11<tm1.2Htaka>/Tnfsf11<tm1.2Htaka> PMID:21909105
- Pitx1 (paired-like homeodomain transcription factor 1): Pitx1<tm1Jdr>/Pitx1<tm1Jdr> PMID:10101115; Pitx1<tm1Jdr>/Pitx1<tm1Jdr> PMID:12441290
- Ror2 (receptor tyrosine kinase-like orphan receptor 2): Ror2<tm1Ymi>/Ror2<tm1Ymi> PMID:10651906
- Bmper (BMP-binding endothelial regulator): Bmper<tm1Ysas>/Bmper<tm1Ysas> PMID:17035289; Bmper<tm2Ysas>/Bmper<tm2Ysas> PMID:17035289
- Comp (cartilage oligomeric matrix protein): Comp<tm2.1Mbri>/Comp<tm2.1Mbri> PMID:22006726
- Runx2 (runt related transcription factor 2): Runx2<tm1Mjo>/Runx2<+> PMID:9182764
- Nppc (natriuretic peptide type C): Nppc<tm1Yog>/Nppc<tm1Yog> PMID:11259675
- Foxc1 (forkhead box C1): Foxc1<ch>/Foxc1<ch>
- Errfi1 (ERBB receptor feedback inhibitor 1): Errfi1<tm1Kln>/Errfi1<tm1Kln> PMID:16648858
- Shh (sonic hedgehog signaling molecule): Shh<Dsh>/Shh<+> PMID:15841179
- Hspg2 (perlecan (heparan sulfate proteoglycan 2)): Hspg2<tm1Nid>/Hspg2<tm1Nid> PMID:10545953; Hspg2<tm1Ref>/Hspg2<tm1Ref> PMID:10579729
- Igf2bp1 (insulin-like growth factor 2 mRNA binding protein 1): Igf2bp1<Gt(OST33739)Lex>/Igf2bp1<Gt(OST33739)Lex> PMID:15121863
- Ctsl (cathepsin L): Ctsl<tm1Alpk>/Ctsl<tm1Alpk> PMID:15154914; Ctsl<tm1Alpk>/Ctsl<+> PMID:15154914
- Cant1 (calcium activated nucleotidase 1): Cant1<tm1.2Aros>/Cant1<tm1.2Aros> PMID:30439444
- Csgalnact1 (chondroitin sulfate N-acetylgalactosaminyltransferase 1): Csgalnact1<tm1.1Migar>/Csgalnact1<tm1.1Migar> PMID:20812917; Csgalnact1<tm1.1Nari>/Csgalnact1<tm1.1Nari> PMID:21148564
- Col2a1 (collagen, type II, alpha 1): Col2a1<tm1(SOX9)Crm>/Col2a1<+> PMID:15132997; Col2a1<tm1Prc>/Col2a1<tm1Prc> PMID:11680679; Col2a1<Lpk>/Col2a1<+> PMID:22028304; 1 more
- Arsb (arylsulfatase B): Arsb<tm1Cptr>/Arsb<tm1Cptr> PMID:8710849
- Ccp110 (centriolar coiled coil protein 110): Ccp110<tm1.2Asw>/Ccp110<tm1.2Asw> PMID:26965371
- Foxc2 (forkhead box C2): Foxc2<tm1Blh>/Foxc2<tm1Blh> PMID:9106663
- Smad3 (SMAD family member 3): Smad3<tm1Cxd>/Smad3<tm1Cxd> PMID:11285272
- aol: aol/aol PMID:9606425
- Ednrb (endothelin receptor type B): Ednrb<s-36Pub>/Ednrb<s-36Pub>
- Ext2 (exostosin glycosyltransferase 2): Ext2<tm1Werb>/Ext2<+> PMID:16236767
- Rb1 (RB transcriptional corepressor 1): Rb1<tm1Tyj>/Rb1<tm1Tyj> PMID:8957005
- Mir455 (microRNA 455): Mir455<em1Zhizh>/Mir455<em1Zhizh> PMID:29748607; Mir455<em1Zhizh>/Mir455<em1Zhizh> PMID:31508417
- Nkx3-2 (NK3 homeobox 2): Nkx3-2<tm1Bobh>/Nkx3-2<tm1Bobh> PMID:12204261
- Fosl2 (fos-like antigen 2): Fosl2<tm1Wag>/Fosl2<tm1Wag> PMID:15509771
- Cacna1s (calcium channel, voltage-dependent, L type, alpha 1S subunit): Cacna1s<mdg>/Cacna1s<mdg> PMID:14300095
- Ccn2 (cellular communication network factor 2): Ccn2<tm1Kml>/Ccn2<tm1Kml> PMID:12736220
- Nid2 (nidogen 2): Nid2<Gt(GST011)Byg>/Nid2<Gt(GST011)Byg> PMID:26683663
- Fbn1 (fibrillin 1): Fbn1<Tsk>/Fbn1<+> PMID:176891
- Sik3 (SIK family kinase 3): Sik3<tm1Htake>/Sik3<tm1Htake> PMID:22318228
- Slc10a7 (solute carrier family 10 (sodium/bile acid cotransporter family), member 7): Slc10a7<tm1a(EUCOMM)Hmgu>/Slc10a7<tm1a(EUCOMM)Hmgu> PMID:30082715

Identifier: MP:0000163
Parent terms: is a abnormal skeleton morphology
Child terms with annotated genes: abnormal cartilage development (178); abnormal chondrocyte morphology (86); absent cartilage (3); abnormal long bone epiphyseal plate morphology (173); abnormal tracheal cartilage morphology (27); ectopic cartilage (6); abnormal intervertebral disk morphology (75); abnormal Reichert's cartilage morphology (3); abnormal hyaline cartilage morphology (47); abnormal elastic cartilage morphology (6); abnormal fibrocartilage morphology (3); abnormal costal cartilage morphology (7); abnormal cranial cartilage morphology (50)
